GO term: proton-transporting ATP synthase complex
Species: Bos taurus
Database: Gene Ontology annotations
Description: A proton-transporting two-sector ATPase complex that catalyzes the phosphorylation of ADP to ATP during oxidative phosphorylation. The complex comprises a membrane sector (F0) that carries out proton transport and a cytoplasmic compartment sector (F1) that catalyzes ATP synthesis by a rotational mechanism; the extramembrane sector (containing 3 a and 3 b subunits) is connected via the d-subunit to the membrane sector by several smaller subunits. Within this complex, the g and e subunits and the 9-12 c subunits rotate by consecutive 120 degree angles and perform parts of ATP synthesis. This movement is driven by the hydrogen ion electrochemical potential gradient.
Identifier: GO:0045259
Synonyms: F1-F0 complex; hydrogen-translocating F-type ATPase complex; hydrogen-transporting ATP synthase complex
Parent terms: is a proton-transporting two-sector ATPase complex; is a cation channel complex; is a respiratory chain complex; is a catalytic complex
Aspect: cellular component
Evidence codes: IBA biological aspect of ancestor; IDA direct assay; IEA electronic annotation; ISS sequence or structural similarity

Genes annotated directly (24):
- A0AAA9S5Y6: part of, IEA
- A0ABI0NZB8: part of, IEA
- ATP5F1A (ATP synthase F1 subunit alpha): part of, IDA PMID:17570365; IDA PMID:1827992; IEA; IBA
- ATP5F1B (ATP synthase F1 subunit beta): part of, IDA PMID:17570365; IDA PMID:1827992; IEA; IBA
- ATP5F1C (ATP synthase F1 subunit gamma): part of, IDA PMID:17570365; IDA PMID:1827992; IEA
- ATP5F1D (ATP synthase F1 subunit delta): part of, IDA PMID:17570365; IDA PMID:1827992; IEA; IBA
- ATP5F1E (ATP synthase F1 subunit epsilon): part of, IDA PMID:17570365; IDA PMID:1827992; IEA
- ATP5MC1 (ATP synthase membrane subunit c locus 1): part of, IDA PMID:17570365; IDA PMID:1827992; IEA; IBA
- ATP5MC2 (ATP synthase membrane subunit c locus 2): part of, IDA PMID:1827992; IEA; IBA
- ATP5MC3 (ATP synthase membrane subunit c locus 3): part of, IDA PMID:1827992; IEA; IBA
- ATP5ME (ATP synthase membrane subunit e): part of, IDA PMID:17570365; IDA PMID:1827992; IBA
- ATP5MF (ATP synthase membrane subunit f): part of, IDA PMID:17570365; IBA
- ATP5MG (ATP synthase membrane subunit g): part of, IDA PMID:17570365; IBA
- ATP5MJ (ATP synthase membrane subunit j): part of, IDA PMID:17570365; IBA
- ATP5MK (ATP synthase membrane subunit k): part of, IDA PMID:17570365; IDA PMID:25851905; IBA
- ATP5PB (ATP synthase peripheral stalk-membrane subunit b): part of, IDA PMID:17570365; IDA PMID:1827992; ISS; IBA; 1 more
- ATP5PD (ATP synthase peripheral stalk subunit d): part of, IDA PMID:17570365; IDA PMID:1827992; IEA; IBA
- ATP5PF (ATP synthase peripheral stalk subunit F6): part of, IDA PMID:17570365; IDA PMID:1827992; IEA; IBA
- ATP5PO (ATP synthase peripheral stalk subunit OSCP): part of, IDA PMID:17570365; IDA PMID:1827992; IEA
- ATP6 (ATP synthase F0 subunit 6): part of, IDA PMID:17570365; IDA PMID:1827992; IEA; IBA
- ATP8 (ATP synthase F0 subunit 8): part of, IDA PMID:17570365; IDA PMID:1827992; IEA; IBA
- LOC101906916 (ATP synthase F(0) complex subunit C2, mitochondrial-like): part of, IEA; IBA
- LOC132345003 (ATP synthase subunit epsilon, mitochondrial-like): part of, IEA
- LOC132345191 (ATP synthase subunit e, mitochondrial-like): part of, IBA; IEA

Genes annotated directly: part of, IBA (4):
A0A3Q1LZR6 A0A3Q1M7G3 LOC132343201 LOC788745
